Organism: Macaca mulatta
Source: Gene Ontology annotations
Aspect: biological process
Evidence codes: IEA electronic annotation

Genes annotated directly: involved in, IEA (5):
- ATM (ATM serine/threonine kinase)
- NBN (nibrin)
- RAD50 (RAD50 double strand break repair protein)
- SMG6 (SMG6 nonsense mediated mRNA decay factor)
- TERF2 (telomeric repeat binding factor 2)

Further genes annotated to more specific terms (3):
ERCC1 XRCC1 ERCC4

GO term: negative regulation of telomere capping
Any process that stops, prevents or reduces the frequency, rate or extent of telomere capping.
Identifier: GO:1904354
Synonyms: down regulation of telomere capping; down regulation of telomere end protection; down-regulation of telomere capping; down-regulation of telomere end protection; downregulation of telomere capping; downregulation of telomere end protection
Parent terms: is a negative regulation of telomere maintenance; is a regulation of telomere capping
Regulates: negatively regulates telomere capping
Child terms with annotated genes: negative regulation of protection from non-homologous end joining at telomere (3)
